BL4857 (CIC)
Homo sapiens, Harmonizome dataset NURSA Protein Complexes

Set type: protein complex
Association: protein-protein complex associations by identification of protein in complex recovered using IP-MS
Measurement: protein complex by immuno-precipitation followed by mass spectrometry

Genes (128):
OGDHL, RPL7A, USP39, TANC2, EEF1A1, RBM14, PDHB, RBM25, PRPF31, IGFBP3, SNRNP200, MSH2, PRPF3, PRPF8, SART1, MATR3, TAF15, ACACA, HSPA6, PCBP1, SF3A2, SF3A3, PDHA1, USP25, DHX9,
RACGAP1, TNRC6A, KIF23, TUBB, TUBB6, DLD, EEF1A2, NACC1, HSPA2, PDHX, DDX23, PRPF19, SF3B3, HSPA1B, TUBA3E, SNRPN, DSP, FHIP1B, LMNA, HAGHL, GAPDH, RBM10, DDX3Y, SF3B1, TUBA1C,
PARVB, HNRNPU, HOOK3, U2AF1, SNRPA1, DDX17, DDX5, MAD1L1, FNBP4, FLNA, PAXBP1, TOP2A, RBM6, RSU1, LIMS1, FUS, HSPA5, EWSR1, HNRNPK, RFC4, HSPA8, PRPF6, ACTG1, DLAT, IK,
TRIP13, SF3B2, HSPA9, GTF2I, CCAR1, PARVA, TUBB2A, NUMA1, RPS27A, DDX42, U2SURP, DDX39A, OGDH, PCBP2, RPS8, RPS3, CCAR2, ILK, RPS4Y1, TUBB7P, HDAC1, ANLN, LIMS3, DBT, SF3A1,
SNRPB2, HSP90AB1, HNRNPUL1, DHX15, HSPB1, AKTIP, SFPQ, PTBP1, DDX52, RPL7, NONO, ATXN1L, TUBB4B, U2AF2, ASS1, CIC, YWHAG, PARP1, PRPF4, CD300LG, HNRNPA1, HSP90AA1, DCD, ATXN1, CHERP,
ARMC7, DLST, EFTUD2
